Shashi-Pena Syndrome
Homo sapiens, Rat Genome Database disease ontology annotations

A neurodevelopmental syndrome characterized by delayed psychomotor development, variable intellectual disability, hypotonia, facial dysmorphism, and some unusual features, including enlarged head circumference, glabellar nevus flammeus, and deep palmar creases. (OMIM)

Identifier: DOID:9003728
Synonyms: SHAPNS
Parent terms: is a syndrome; is a Multiple Abnormalities
Evidence codes: IAGP association of genotype and phenotype

Genes annotated directly (1):
- ASXL2 (ASXL transcriptional regulator 2): IAGP from ClinVar; IAGP from OMIM; IAGP from ClinVar PMID:25741868; 2 more
